GO term: glucocorticoid catabolic process
Species: Gallus gallus
Database: Gene Ontology annotations
Description: The chemical reactions and pathways resulting in the breakdown of glucocorticoids, hormonal C21 corticosteroids synthesized from cholesterol.
Identifier: GO:0006713
Synonyms: glucocorticoid breakdown; glucocorticoid catabolism; glucocorticoid degradation
Parent terms: is a steroid catabolic process; is a glucocorticoid metabolic process
Aspect: biological process
Evidence codes: IEA electronic annotation

Genes annotated directly (1):
- YWHAH (tyrosine 3-monooxygenase/tryptophan 5-monooxygenase activation protein eta): involved in, IEA
